Organism: Homo sapiens
Source: Probes & Drugs

Targets (33):
- GABRA3 (gamma-aminobutyric acid type A receptor subunit alpha3): biochemical pActivity 5.7
- SLC22A1 (solute carrier family 22 member 1): cellular pActivity 4.42
- RECQL (RecQ like helicase): biochemical pActivity 4.95
- GABRB2 (gamma-aminobutyric acid type A receptor subunit beta2): biochemical pActivity 5.7
- GABRG1 (gamma-aminobutyric acid type A receptor subunit gamma1): biochemical pActivity 5.7
- GABRA1 (gamma-aminobutyric acid type A receptor subunit alpha1): biochemical pActivity 5.7
- GABRB1 (gamma-aminobutyric acid type A receptor subunit beta1): biochemical pActivity 5.7
- GABRA6 (gamma-aminobutyric acid type A receptor subunit alpha6): biochemical pActivity 5.7
- KMT2A (lysine methyltransferase 2A): biochemical pActivity 5.1
- TDP1 (tyrosyl-DNA phosphodiesterase 1): biochemical pActivity 6.08
- BLM (BLM RecQ like helicase): biochemical pActivity 4.82
- GABRP (gamma-aminobutyric acid type A receptor subunit pi): biochemical pActivity 5.7
- GABRA4 (gamma-aminobutyric acid type A receptor subunit alpha4): biochemical pActivity 5.7
- GABRB3 (gamma-aminobutyric acid type A receptor subunit beta3): biochemical pActivity 5.7
- EED (embryonic ectoderm development): biochemical pActivity 5.55
- APEX1 (apurinic/apyrimidinic endodeoxyribonuclease 1): biochemical pActivity 5.35
- ALOX5 (arachidonate 5-lipoxygenase): biochemical pActivity 5.6
- FFP: biochemical pActivity 5.08
- GABRD (gamma-aminobutyric acid type A receptor subunit delta): biochemical pActivity 5.7
- REST (RE1 silencing transcription factor): biochemical pActivity 5.06
- RORC (RAR related orphan receptor C): biochemical pActivity 4.85
- SLC22A2 (solute carrier family 22 member 2): cellular pActivity 4.76
- GABRA5 (gamma-aminobutyric acid type A receptor subunit alpha5): biochemical pActivity 5.7
- CBR1 (carbonyl reductase 1): inhibitor; biochemical pActivity 5.42
- GABRG3 (gamma-aminobutyric acid type A receptor subunit gamma3): biochemical pActivity 5.7
- GABRQ (gamma-aminobutyric acid type A receptor subunit theta): biochemical pActivity 5.7
- GABRA2 (gamma-aminobutyric acid type A receptor subunit alpha2): biochemical pActivity 5.7
- THRB (thyroid hormone receptor beta): biochemical pActivity 4.4
- MEN1 (menin 1): biochemical pActivity 5.1
- G6PD (glucose-6-phosphate dehydrogenase): biochemical pActivity 5.36
- GABRG2 (gamma-aminobutyric acid type A receptor subunit gamma2): biochemical pActivity 5.7
- FBXO3 (F-box protein 3): biochemical pActivity 4.7
- GABRE (gamma-aminobutyric acid type A receptor subunit epsilon): biochemical pActivity 5.7

Compound: WEDELOLACTONE
